Organism: Homo sapiens
Source: Harmonizome
Chemical ligand-receptor interactions curated by experts

## Δ12-PGJ2
Genes: PTGDR, PTGDR2

## ω-agatoxin IVB
Genes: CACNA1A

## [1-(hydroxycarbamoyl)-4-(3-phenoxyphenyl)butyl]phosphonate
Genes: FDFT1

## 5-oxo-C20:3
Genes: OXER1

## TIPPψ
Genes: OPRD1

## IBMX
An oxopurine that is xanthine which is substituted at positions 1 and 3 by methyl and isobutyl groups, respectively. (Chemical Entities of Biological Interest Ontology, CHEBI_48518)
Genes: ADORA1

## [125I]BAY 55-9837
Genes: VIPR2

## {[hydroxy({[(2E 6Z)-3 7 11-trimethyldodeca-2 6 10-trien-1-yl]oxy}methyl)phosphoryl]methyl}phosphonic acid
Genes: FDFT1

## [1-fluoro-1-phosphono-2-(pyridin-3-yl)ethyl]phosphonic acid
Genes: FDPS

## 2-phenylethylyl-adenosine derivative
Genes: ADORA3

## group E 1682-2106 [PMID:16118363]
Genes: FPR1

## alpha-methyltyrosine
Genes: TH

## [3H]thiamine
Genes: SLC19A2, SLC19A3

## all-trans-retinal
Genes: CNGA2

## Nωpropyl-L-arginine
Genes: NOS1

## 15-deoxy-Δ-12 14-prostaglandin J2
A prostaglandin J derivative comprising prostaglandin J2 lacking the 15-hydroxy group and having C=C double bonds at the 12- and 14-positions. (Chemical Entities of Biological Interest Ontology, CHEBI_34159)
Genes: PPARG

## abnormal cannabidiol
Genes: GPR18, GPR55

## ethyl 2-[4-(2-{3-hydroxy-1-azabicyclo[2.2.2]octan-3-yl}ethynyl)phenyl]acetate
Genes: FDFT1

## ethyl 3-[4-(2-{3-hydroxy-1-azabicyclo[2.2.2]octan-3-yl}ethynyl)-3-(prop-2-en-1-yl)phenyl]propanoate
Genes: FDFT1

## 3-bicyclo[2.2.1]hept-2-yl-benzene-1 2-diol
Genes: KCNB1

## chemerin C-terminal peptide
Genes: CMKLR1, CMKLR2

## decyl dihydrogen phosphate
Genes: LPAR2

## (6R 7R)-1-[(4S 5R)-4-(acetyloxy)-5-benzyl-3-methylidenehexyl]-4 7-dihydroxy-6-({[(11-phenoxyundecyl)oxy]carbonyl}oxy)-2 8-dioxabicyclo[3.2.1]octane-3 4 5-tricarboxylic acid
Genes: FDFT1

## 2-fluoromevalonate 5-diphosphate
Genes: MVD

## ibuprofen
A monocarboxylic acid that is propionic acid in which one of the hydrogens at position 2 is substituted by a 4-(2-methylpropyl)phenyl group. (Chemical Entities of Biological Interest Ontology, CHEBI_5855)
Genes: ASIC1, PTGS1, PTGS2, SLC5A8

## d(CH2)5[D-Ile2 Ile4]AVP
Genes: AVPR2

## vitamin D3
Genes: NR1H5P

## D-serine
The R-enantiomer of serine. (Chemical Entities of Biological Interest Ontology, CHEBI_16523)
Genes: GRIN1, GRIN2A, GRIN2B, GRIN2C, GRIN2D

## compound 4 [PMID: 9003518]
Genes: LSS

## [Mpa1 D-Tyr(Et)2 D-Tic7 Aib9]OT
Genes: OXTR


Collection: Guide to Pharmacology Chemical Ligands of Receptors
